Disease: amyotrophic lateral sclerosis type 24
Species: Rattus norvegicus
Database: Rat Genome Database disease ontology annotations
Description: An amyotrophic lateral sclerosis that is characterized by adult-onset loss of motor neurons and that has material basis in heterozygous mutation in the NEK1 gene on chromosome 4q33.
Identifier: DOID:0081378
Synonyms: ALS24; amyotrophic lateral sclerosis 24
Parent terms: is a autosomal dominant disease; is a amyotrophic lateral sclerosis
Evidence codes: ISO sequence orthology

Genes annotated directly (1):
- Nek1 (NIMA-related kinase 1): ISO from OMIM; ISO from ClinVar PMID:21211617
